Metoclopramide
Homo sapiens, Harmonizome dataset HMDB Metabolites of Enzymes

A member of the class of benzamides resulting from the formal condensation of 4-amino-5-chloro-2-methoxybenzoic acid with the primary amino group of N,N-diethylethane-1,2-diamine. (Chemical Entities of Biological Interest Ontology, CHEBI_107736)

Link: http://www.hmdb.ca/metabolites/HMDB15363
Set type: metabolite
Association: protein-metabolite associations by manual literature curation
Measurement: association by literature curation

Genes (7):
CHRM1, CYP11B1, CYP11B2, CYP17A1, CYP2D6, DRD2, HTR4
